BIOCARTA_CXCR4_PATHWAY
Homo sapiens, MSigDB 2026.2.Hs, BioCarta pathways

CXCR4 Signaling Pathway. CXCR4 is a chemokine receptor in the GPCR gene family, and is expressed by cells in the immune system and the central nervous system. In response to binding its ligand SDF-1 (stromal cell-derived factor-1), CXCR4 triggers the migration and recruitment of immune cells. This ligand-receptor pair may also play a role in development of the nervous system. In addition to acting as a chemokine receptor, CXCR4 is a co-receptor for entry of HIV into T cells and ligands of CXCR4, including SDF-1 may help to block HIV infection. Early in the infection of an individual, HIV viruses often are tropic for the CCR5 coreceptor that provides for macrophage entry, then later in infection are tropic for CXCR4 and T cell entry. Viruses that are tropic for CXCR4 are generally syncitium forming, causing T cells to aggregate and be destroyed at a rapid rate. CXCR4 induces downstream signaling by several different pathways. As a GPCR, CXCR4 binding of SDF-1 activates G-protein mediated signaling, including downstream pathways such as ras, and PI3 kinase. PI3 kinase activated by SDF-1 and CXCR4 plays a role in lymphocyte chemotaxis in response to these signals. One endpoint of CXCR4 signaling is the activation of transcription factors such as AP-1 and chemokine regulated genes. JAK/STAT signaling pathways also appear to play a role in SDF-1/CXCR4 signaling. Delineation of the signaling mechanisms utilized by CXCR4 may assist in determining the role of CXCR4 in HIV infection and in the immune response.

Members (19):
PIK3R1, CXCR4, GNAQ, PTK2B, NFKB1, MAPK1, PLCG1, CXCL12, HRAS, PRKCA, RAF1, BCAR1, PIK3C2G, PIK3CA, CRK, MAPK3, PRKCB, MAP2K1, RELA
